# UDP-N-acetylgalactosamine diphosphorylase activity

Organism: Arabidopsis thaliana
Source: Gene Ontology annotations
Aspect: molecular function
Evidence codes: IDA direct assay; IEA electronic annotation

Catalysis of the reaction: UTP + N-acetyl-alpha-D-galactosamine 1-phosphate = diphosphate + UDP-N-acetyl-D-galactosamine.

Genes annotated directly (2):
- GlcNAc1pUT1 (N-acetylglucosamine-1-phosphate uridylyltransferase 1): enables, IDA PMID:20557289; IEA
- GlcNAc1pUT2 (N-acetylglucosamine-1-phosphate uridylyltransferase 2): enables, IDA PMID:20557289; IEA

Identifier: GO:0052630
Synonyms: N-acetylgalactosamine 1-phosphate uridylyltransferase; N-acetylgalactosamine-1-phosphate uridyltransferase activity; UDP-acetylgalactosamine pyrophosphorylase activity; UDP-GalNAc pyrophosphorylase activity; UDP-N-acetylgalactosamine pyrophosphorylase activity; uridine diphosphate-N-acetylgalactosamine pyrophosphorylase activity
Parent terms: is a uridylyltransferase activity
